# nuclear progesterone receptor binding

Organism: Rattus norvegicus
Source: Gene Ontology annotations
Aspect: molecular function
Evidence codes: ISO sequence orthology

Binding to a nuclear progesterone receptor.

Genes annotated directly (2):
- Prmt2 (protein arginine methyltransferase 2): enables, ISO
- Trerf1 (transcriptional regulating factor 1): enables, ISO

Identifier: GO:0033142
Parent terms: is a nuclear receptor binding
